Organism: Homo sapiens
Source: GenCC gene-disease validity submissions

Genes (1):
- FLNA (filamin A): strong (x-linked, Labcorp Genetics (formerly Invitae)) PMID:16835913 PMID:28348077; supportive (x-linked, Orphanet) PMID:20186808 PMID:21031081; definitive (x-linked, G2P) PMID:12612583 PMID:21031081

Disease: Melnick-Needles syndrome
Identifier: MONDO:0010650
